Organism: Drosophila melanogaster
Source: FlyBase phenotype annotations (phenotypic class, or the anatomical structure affected)

Genes whose perturbation gives this phenotype (1):
- insc (inscuteable): insc<3> PMID:9347916

Further genes annotated to more specific terms (6):
- Fas3 (Fasciclin 3)
- if (inflated)
- mys (myospheroid)
- numb (numb)
- rho (rhomboid)
- Tig (Tiggrin)

Phenotype: abdominal 3 ventral longitudinal muscle cell
Any muscle cell (FBbt:00005074) that is part of some abdominal 3 ventral longitudinal muscle (FBbt:00058570).
Identifier: FBbt:00000756
Synonyms: A3 VL cell
Parent terms: is a A1-7 ventral longitudinal muscle cell; is a abdominal 3 longitudinal muscle cell; part of abdominal 3 ventral longitudinal muscle
Child terms with annotated genes: muscle cell of abdominal 3 ventral longitudinal muscle 1 (3); muscle cell of abdominal 3 ventral longitudinal muscle 2 (1); muscle cell of abdominal 3 ventral longitudinal muscle 3 (2); muscle cell of abdominal 3 ventral longitudinal muscle 4 (4)
